Delayed ability to walk (part 1 of 2)
Homo sapiens, Human Phenotype Ontology gene annotations

A failure to achieve the ability to walk at an appropriate developmental stage. Most children learn to walk in a series of stages, and learn to walk short distances independently between 12 and 15 months.

Identifier: HP:0031936
Synonyms: Delayed walking
Parent terms: is a Delayed gross motor development

Genes with this phenotype in their diseases (366):
- ABCA2: intellectual developmental disorder with poor growth and with or without seizures or ataxia (OMIM:618808, 2/2)
- ABCB7: X-linked sideroblastic anemia and spinocerebellar ataxia (ORPHA:2802, very frequent)
- ACBD6: neurodevelopmental disorder with progressive movement abnormalities (OMIM:620785, 32/33)
- ACTN2: myopathy, congenital, with structured cores and z-line abnormalities (OMIM:618654)
- ADARB1: neurodevelopmental disorder with hypotonia, microcephaly, and seizures (OMIM:618862, 2/2)
- ADCY5: dyskinesia with orofacial involvement, autosomal dominant (OMIM:606703, 1/2); neurodevelopmental disorder with hyperkinetic movements and dyskinesia (OMIM:619651, 3/3)
- ADGRL1 (adhesion G protein-coupled receptor L1): developmental delay, behavioral abnormalities, and neuropsychiatric disorders (OMIM:620065, 3/7)
- AGO1: neurodevelopmental disorder with language delay and behavioral abnormalities, with or without seizures (OMIM:620292, 1/1)
- AHDC1: AHDC1-related intellectual disability-obstructive sleep apnea-mild dysmorphism syndrome (ORPHA:412069, frequent); AHDC1-related intellectual disability - obstructive sleep apnea - mild dysmorphism syndrome (OMIM:615829, 35/40)
- AHI1: Joubert syndrome 3 (OMIM:608629)
- ALMS1: Alström syndrome (ORPHA:64, occasional)
- ALS2: Juvenile amyotrophic lateral sclerosis (ORPHA:300605, frequent)
- AMN: Imerslund-Gräsbeck syndrome (ORPHA:35858, occasional)
- AMPD2: hereditary spastic paraplegia 63 (OMIM:615686, 2/2)
- AP1S2 (adaptor related protein complex 1 subunit sigma 2): syndromic X-linked intellectual disability 5 (OMIM:304340, 16/21)
- AP3B2: developmental and epileptic encephalopathy, 48 (OMIM:617276, 11/11)
- AP4B1: hereditary spastic paraplegia 47 (OMIM:614066, 3/3)
- AP4E1: hereditary spastic paraplegia 51 (OMIM:613744, 6/8)
- AP4S1: hereditary spastic paraplegia 52 (OMIM:614067, 3/3)
- ARID1B: Coffin-Siris syndrome 1 (OMIM:135900, 8/9)
- ARID2: Coffin-Siris syndrome 6 (OMIM:617808, 7/7)
- ARL13B: Joubert syndrome 8 (OMIM:612291, 1/1)
- ASCC3: intellectual developmental disorder, autosomal recessive 81 (OMIM:620700, 7/8)
- ASXL3: Bainbridge-Ropers syndrome (OMIM:615485)
- ATG5: spinocerebellar ataxia, autosomal recessive 25 (OMIM:617584, 2/2)
- ATG7: spinocerebellar ataxia, autosomal recessive 31 (OMIM:619422, 10/10)
- ATP10A: Angelman syndrome due to imprinting defect in 15q11-q13 (ORPHA:411515, frequent)
- ATP13A2: Juvenile amyotrophic lateral sclerosis (ORPHA:300605, frequent)
- ATP6V0A1: developmental and epileptic encephalopathy 104 (OMIM:619970, 2/2)
- ATP6V1A: developmental and epileptic encephalopathy 93 (OMIM:618012)
- ATXN7L3: Harel-Tora neurodevelopmental syndrome (OMIM:621377, 7/7)
- BAIAP2: developmental and epileptic encephalopathy 120 (OMIM:621468, 3/6)
- BCL11A: Dias-Logan syndrome (OMIM:617101, 8/8)
- BCL11B (BCL11 transcription factor B): intellectual developmental disorder with speech delay, dysmorphic facies, and t-cell abnormalities (OMIM:618092)
- BRAT1: neurodevelopmental disorder with cerebellar atrophy and with or without seizures (OMIM:618056)
- BSND: Bartter syndrome type 4 (ORPHA:89938, frequent)
- CADM3: Charcot-Marie-Tooth disease, axonal, type 2FF (OMIM:619519, 1/4)
- CAMK2A: intellectual developmental disorder, autosomal dominant 53 (OMIM:617798)
- CASK: syndromic X-linked intellectual disability Najm type (OMIM:300749, 3/3)
- CCDC134: osteogenesis imperfecta, type XXII (OMIM:619795, 2/3)
- CCDC22: Ritscher-Schinzel syndrome 2 (OMIM:300963, 2/2)
- CCT3: neurodevelopmental disorder with speech or visual impairment and brain hypomyelination (OMIM:621034, 1/1)
- CDK10: Al Kaissi syndrome (OMIM:617694, 9/9)
- CDK13: congenital heart defects, dysmorphic facial features, and intellectual developmental disorder (OMIM:617360, 5/5)
- CELF2: developmental and epileptic encephalopathy 97 (OMIM:619561, 3/5)
- CFL2: nemaline myopathy 7 (OMIM:610687, 2/2)
- CHAMP1: neurodevelopmental disorder with hypotonia, impaired language, and dysmorphic features (OMIM:616579, 5/5)
- CHD3: Snijders Blok-Campeau syndrome (OMIM:618205)
- CHMP1A: pontocerebellar hypoplasia type 8 (OMIM:614961, 3/6)
- CHRNB1: congenital myasthenic syndrome 2A (OMIM:616313, 1/1)
- CLCN3 (Cl-/H+ antiporter 3): neurodevelopmental disorder with seizures and brain abnormalities (OMIM:619517, 2/2)
- CLCNKA: Bartter syndrome type 4 (ORPHA:89938, frequent)
- CLCNKB: Bartter syndrome type 4 (ORPHA:89938, frequent)
- CLDN11: leukodystrophy, hypomyelinating, 22 (OMIM:619328, 3/3)
- CNKSR2: intellectual developmental disorder, X-linked, syndromic, Houge type (OMIM:301008, 6/8)
- CNOT3: intellectual developmental disorder with speech delay, autism, and dysmorphic facies (OMIM:618672, 12/15)
- CNTNAP2: CNTNAP2-related developmental and epileptic encephalopathy (ORPHA:163681, very frequent)
- COASY: neurodegeneration with brain iron accumulation 6 (OMIM:615643, 1/2)
- COG1: COG1-congenital disorder of glycosylation (OMIM:611209, 1/2)
- COL12A1: Bethlem myopathy 2 (OMIM:616471); Myopathic Ehlers-Danlos syndrome (ORPHA:536516, frequent)
- COL1A1 (collagen type I alpha 1 chain): Arthrochalasia Ehlers-Danlos syndrome (ORPHA:1899, very frequent)
- COL1A2: Arthrochalasia Ehlers-Danlos syndrome (ORPHA:1899, very frequent)
- COL3A1: polymicrogyria with or without vascular-type Ehlers-Danlos syndrome (OMIM:618343, 1/1)
- COL4A2: autosomal recessive brain small vessel disease 2B (OMIM:621414, 1/1)
- COL6A2: Ullrich congenital muscular dystrophy 1B (OMIM:620727, 2/2)
- COL6A3: Ullrich congenital muscular dystrophy 1C (OMIM:620728, 4/5)
- COPB1 (coat protein complex I subunit beta 1): Baralle-Macken syndrome (OMIM:619255, 6/6)
- CPLX1: developmental and epileptic encephalopathy, 63 (OMIM:617976, 3/3)
- CRBN: intellectual developmental disorder, autosomal recessive 2 (OMIM:607417, 2/5)
- CREBBP: Menke-Hennekam syndrome 1 (OMIM:618332)
- CSNK2A1: Okur-Chung neurodevelopmental syndrome (OMIM:617062, 5/5)
- CSNK2B: Poirier-Bienvenu neurodevelopmental syndrome (OMIM:618732, 1/2)
- CTCF: CTCF-related neurodevelopmental disorder (OMIM:615502, 22/40)
- CTNNB1: severe intellectual disability-progressive spastic diplegia syndrome (OMIM:615075, 2/4)
- CUBN: Imerslund-Gräsbeck syndrome (ORPHA:35858, occasional)
- CUL3: neurodevelopmental disorder with or without autism or seizures (OMIM:619239, 3/3)
- CWC27: metaphyseal chondrodysplasia-retinitis pigmentosa syndrome (OMIM:250410, 3/10)
- CYP2U1: hereditary spastic paraplegia 56 (OMIM:615030, 4/7)
- CYP3A4 (cytochrome P450 family 3 subfamily A member 4): vitamin D-dependent rickets, type 3 (OMIM:619073, 1/2)
- DAG1: Muscle-eye-brain disease with bilateral multicystic leucodystrophy (ORPHA:370997, frequent)
- DARS2: Charcot-Marie-tooth disease axonal type 2LL (OMIM:621485, 1/1)
- DCPS: Al-Raqad syndrome (OMIM:616459, 3/3)
- DDOST: DDOST-congenital disorder of glycosylation (OMIM:614507, 1/1)
- DHPS: neurodevelopmental disorder with seizures and speech and walking impairment (OMIM:618480, 3/5)
- DHRS3: craniosynostosis-scoliosis syndrome (OMIM:621499, 1/1)
- DHX30: neurodevelopmental disorder with severe motor impairment and absent language (OMIM:617804)
- DLAT (dihydrolipoamide S-acetyltransferase): Pyruvate dehydrogenase E2 deficiency (ORPHA:79244, frequent)
- DOCK3 (dedicator of cytokinesis 3): neurodevelopmental disorder with impaired intellectual development, hypotonia, and ataxia (OMIM:618292, 2/2)
- DOLK: DK1-CDG (ORPHA:91131, occasional)
- DONSON: Meier-Gorlin syndrome 10 (OMIM:621528, 1/1)
- DOT1L: Nil-Deshwar neurodevelopmental syndrome (OMIM:621265, 5/5)
- DPF2: Coffin-Siris syndrome 7 (OMIM:618027, 6/8)
- DPM3: muscular dystrophy-dystroglycanopathy type B15 (OMIM:618992, 1/1)
- DPYSL5: Ritscher-Schinzel syndrome 4 (OMIM:619435, 8/8)
- DYNC1H1 (dynein cytoplasmic 1 heavy chain 1): autosomal dominant childhood-onset proximal spinal muscular atrophy without contractures (OMIM:158600)
- DYNC1I2: neurodevelopmental disorder with microcephaly and structural brain anomalies (OMIM:618492)
- EBF3: hypotonia, ataxia, and delayed development syndrome (OMIM:617330)
- EIF2AK1: leukoencephalopathy, motor delay, spasticity, and dysarthria syndrome (OMIM:618878, 1/1)
- EIF2B4: leukoencephalopathy with vanishing white matter 4 (OMIM:620314, 1/2)
- EIF3F (eukaryotic translation initiation factor 3 subunit F): intellectual developmental disorder, autosomal recessive 67 (OMIM:618295, 14/20)
- ELFN1: Dursun-Ozgul neurodevelopmental syndrome (OMIM:621344, 10/11)
- EP300: Menke-Hennekam Syndrome 2 (OMIM:618333, 1/1)
- ERLIN1 (ER lipid raft associated 1): Juvenile amyotrophic lateral sclerosis (ORPHA:300605, frequent)
- ERLIN2: spastic paraplegia 18b, autosomal recessive (OMIM:611225)
- EXOC6B: spondyloepimetaphyseal dysplasia with joint laxity, type 3 (OMIM:618395, 2/2)
- FAR1: spastic paraparesis-cataracts-speech delay syndrome (OMIM:619338, 12/12)
- FASTKD2: combined oxidative phosphorylation deficiency 44 (OMIM:618855)
- FASTKD5: (OMIM:621431, 1/1)
- FBLN1: FBLN1-related developmental delay-central nervous system anomaly-syndactyly syndrome (ORPHA:404451, frequent)
- FBXL3: intellectual disability, short stature, facial anomalies, and joint dislocations (OMIM:606220, 8/8)
- FBXO11: intellectual developmental disorder with dysmorphic facies and behavioral abnormalities (OMIM:618089, 11/20)
- FEM1B (fem-1 homolog B): neurodevelopmental disorder with behavioral, ear, and skeletal abnormalities (OMIM:621263, 5/5)
- FITM2: Siddiqi syndrome (OMIM:618635, 5/5)
- FKBP14: Ehlers-Danlos syndrome, kyphoscoliotic type, 2 (OMIM:614557, 7/7)
- FLVCR1: posterior column ataxia-retinitis pigmentosa syndrome (OMIM:609033, 1/14)
- FOXG1: FOXG1 disorder (OMIM:613454, 14/14)
- FOXP1: intellectual disability-severe speech delay-mild dysmorphism syndrome (OMIM:613670, 1/1)
- FRMPD4: intellectual developmental disorder, X-linked 104 (OMIM:300983, 4/10)
- FTH1 (ferritin heavy chain 1): neurodegeneration with brain iron accumulation 9 (OMIM:620669, 4/5)
- FUS: Juvenile amyotrophic lateral sclerosis (ORPHA:300605, frequent)
- GALNS: mucopolysaccharidosis type 4A (OMIM:253000, 1/1)
- GALNT2: congenital disorder of glycosylation, type iit (OMIM:618885, 5/7)
- GARS1: spinal muscular atrophy, infantile, James type (OMIM:619042, 1/1)
- GATM (glycine amidinotransferase): AGAT deficiency (OMIM:612718, 2/2)
- GET4: congenital disorder of glycosylation, type IIy (OMIM:620200, 1/1)
- GNAI1: neurodevelopmental disorder with hypotonia, impaired speech, and behavioral abnormalities (OMIM:619854, 20/20)
- GNE: Juvenile amyotrophic lateral sclerosis (ORPHA:300605, frequent)
- GNPTAB: mucolipidosis type II (OMIM:252500, 1/7)
- GPRC5B: megalencephalic leukoencephalopathy with subcortical cysts 3 (OMIM:620447, 2/3)
- GRIA4: neurodevelopmental disorder with or without seizures and gait abnormalities (OMIM:617864, 3/5)
- GRIK2: neurodevelopmental disorder with impaired language and ataxia and with or without seizures (OMIM:619580, 5/12)
- GRIN1: Bilateral generalized polymicrogyria (ORPHA:208447, very frequent)
- GTF2H4 (general transcription factor IIH subunit 4): (OMIM:621435, 1/1)
- H3-3A: Bryant-Li-Bhoj neurodevelopmental syndrome 1 (OMIM:619720, 30/31)
- HDAC4: neurodevelopmental disorder with central hypotonia and dysmorphic facies (OMIM:619797, 5/6)
- HECW2: neurodevelopmental disorder with hypotonia, seizures, and absent language (OMIM:617268)
- HERC2: developmental delay with autism spectrum disorder and gait instability (OMIM:615516, 7/7)
- HIVEP2: intellectual developmental disorder, autosomal dominant 43 (OMIM:616977, 9/9)
- HK1: neurodevelopmental disorder with visual defects and brain anomalies (OMIM:618547, 2/7)
- HMBS: LEUKOENCEPHALOPATHY, PORPHYRIA-RELATED (OMIM:620711, 1/2)
- HNRNPC: intellectual developmental disorder, autosomal dominant 74 (OMIM:620688, 8/12)
- HNRNPK: Neurodevelopmental disorder-craniofacial dysmorphism-cardiac defect-skeletal anomalies syndrome due to a point mutation (ORPHA:453504, frequent); Neurodevelopmental disorder-craniofacial dysmorphism-cardiac defect-skeletal anomalies syndrome due to 9q21.3 microdeletion (ORPHA:352665, frequent)
- HS6ST2: Paganini-Miozzo syndrome (OMIM:301025, 2/2)
- HUWE1: intellectual developmental disorder, X-linked, syndromic, Turner type (OMIM:309590, 16/19)
- HYCC1: leukodystrophy, hypomyelinating, 5 (OMIM:610532, 3/10)
- IFT140: Cranioectodermal dysplasia 5 (OMIM:621180, 3/3)
- IFT27: Bardet-Biedl syndrome 19 (OMIM:615996, 1/1)
- INPP4A: neurodevelopmental disorder with growth impairment, quadriparesis, and poor or absent speech (OMIM:621354, 2/2)
- INPP5E (inositol polyphosphate-5-phosphatase E): Joubert syndrome 1 (OMIM:213300, 1/1)
- IQSEC1: intellectual developmental disorder with short stature and behavioral abnormalities (OMIM:618687, 3/5)
- ITPR1: spinocerebellar ataxia type 29 (OMIM:117360, 12/14); aniridia-cerebellar ataxia-intellectual disability syndrome (OMIM:206700, 4/4)
- JAG1: Charcot-Marie-Tooth disease, axonal, Type 2HH (OMIM:619574, 1/8)
- JKAMP: neurodevelopmental disorder with seizures and impaired intellectual and language development (OMIM:621533, 5/5)
- JPH1: congenital myopathy 25 (OMIM:620964, 3/3)
- KARS1: leukoencephalopathy, progressive, infantile-onset, with or without deafness (OMIM:619147, 7/7)
- KAT6A: autosomal dominant intellectual disability-craniofacial anomalies-cardiac defects syndrome (OMIM:616268, 4/4)
- KDM1A: Palatal anomalies-widely spaced teeth-facial dysmorphism-developmental delay syndrome (ORPHA:477993, frequent)
- KDM2B: neurodevelopmental disorder with congenital cardiac defects and variable renal and ocular abnormalities (OMIM:621474, 4/5)
- KDM3B: Diets-Jongmans syndrome (OMIM:618846, 5/17)
- KDM5B: intellectual developmental disorder, autosomal recessive 65 (OMIM:618109)
- KDM6B: neurodevelopmental disorder with coarse facies and mild distal skeletal abnormalities (OMIM:618505, 34/50)
- KICS2: autosomal recessive intellectual developmental disorder 83 (OMIM:621100, 5/8)
- KLHL15: intellectual developmental disorder, X-linked 103 (OMIM:300982, 1/1)
- KLHL20: neurodevelopmental disorder with early-onset seizures, facial dysmorphism, and behavioral abnormalities (OMIM:621390, 6/11)
- KMT2E: O'Donnell-Luria-Rodan syndrome (OMIM:618512)
- KPNA3: spastic paraplegia 88, autosomal dominant (OMIM:620106, 8/8)
- KPTN: Macrocephaly-developmental delay syndrome (ORPHA:397612, frequent)
- LAMA2: muscular dystrophy, limb-girdle, autosomal recessive 23 (OMIM:618138, 1/5)
- LARGE1: muscular dystrophy-dystroglycanopathy type B6 (OMIM:608840, 1/1)
- LBR: regressive spondylometaphyseal dysplasia (OMIM:618019, 1/2)
- LGI1: developmental and epileptic encephalopathy 121 (OMIM:621475, 1/1)
- LMNA: congenital muscular dystrophy due to LMNA mutation (OMIM:613205, 10/10)
- LMNB1 (lamin B1): microcephaly 26, primary, autosomal dominant (OMIM:619179, 3/3)
- LMNB2 (lamin B2): microcephaly 27, primary, autosomal dominant (OMIM:619180, 5/5)
- LRRC32: cleft palate, proliferative retinopathy, and developmental delay (OMIM:619074, 3/3)
- LRRC7: autosomal dominant intellectual developmental disorder 77 (OMIM:621415, 6/14)
- LSS: alopecia-intellectual disability syndrome 4 (OMIM:618840)
- MACF1: lissencephaly 9 with complex brainstem malformation (OMIM:618325, 8/9)
- MAGEL2 (MAGE family member L2): Schaaf-Yang syndrome (OMIM:615547)
- MAN2B2: Congenital disorder of glycosylation, type 1EE (OMIM:621140, 1/1)
- MARS1: spastic paraplegia 70, autosomal recessive (OMIM:620323, 2/2)
- MAU2: Cornelia de Lange syndrome 7 (OMIM:621570, 4/16)
- MBOAT7: intellectual developmental disorder, autosomal recessive 57 (OMIM:617188, 13/16)
- MCM3AP: peripheral neuropathy, autosomal recessive, with or without impaired intellectual development (OMIM:618124, 5/9)
- MDGA2: developmental and epileptic encephalopathy 122 (OMIM:621608, 8/8)
- MECP2: X-linked intellectual disability-psychosis-macroorchidism syndrome (OMIM:300055, 1/1); intellectual developmental disorder, X-linked, syndromic, Lubs type (OMIM:300260, 18/18)
- MED16: Guillouet-Gordon syndrome (OMIM:621220, 11/11)
